Organism: Homo sapiens
Source: miEAA, NPInter mature

microRNAs (10):
hsa-miR-378b, hsa-miR-561-3p, hsa-miR-1976, hsa-miR-1260a, hsa-miR-1224-3p, hsa-miR-1260b, hsa-miR-155-3p, hsa-miR-378c, hsa-miR-378a-3p, hsa-miR-422a

microRNA set: WDR17
